positive regulation of mast cell activation by Fc-epsilon receptor signaling pathway
Canis lupus familiaris, Gene Ontology annotations

An Fc-epsilon receptor signaling pathway that results in the change in morphology and behavior of a mast cell resulting from exposure to a cytokine, chemokine, soluble factor, or to (at least in mammals) an antigen which the mast cell has specifically bound via IgE bound to Fc-epsilonRI receptors.

Identifier: GO:0038097
Synonyms: Fc epsilon RI-dependent mast cell activation; Fc epsilon RI-mediated mast cell activation; positive regulation of mast cell activation by Fc-epsilon receptor signalling pathway
Parent terms: is a Fc receptor mediated stimulatory signaling pathway; is a positive regulation of mast cell activation; is a Fc-epsilon receptor signaling pathway
Aspect: biological process
Evidence codes: IEA electronic annotation

Genes annotated directly (1):
- NR4A3 (nuclear receptor subfamily 4 group A member 3): involved in, IEA
